microRNA set: regulation of regulatory ncRNA processing (GO:0070920)
Species: Homo sapiens
Database: miEAA, GO Annotations indirect mature

microRNAs (27):
- hsa-miR-6822-3p
- hsa-miR-4645-5p
- hsa-miR-497-5p
- hsa-miR-6856-3p
- hsa-miR-4673
- hsa-miR-3155b
- hsa-miR-15a-5p
- hsa-miR-484
- hsa-miR-6502-5p
- hsa-miR-195-5p
- hsa-miR-26b-5p
- hsa-miR-107
- hsa-miR-125b-5p
- hsa-miR-16-5p
- hsa-miR-103a-3p
- hsa-miR-3155a
- hsa-miR-6838-5p
- hsa-miR-325
- hsa-miR-4524b-3p
- hsa-miR-411-5p
- hsa-miR-424-5p
- hsa-miR-330-3p
- hsa-miR-98-5p
- hsa-miR-122-5p
- hsa-miR-1301-5p
- hsa-miR-628-3p
- hsa-miR-15b-5p
